regulation of presynaptic cytosolic calcium levels
Homo sapiens, SynGO

GO term: GO:0099509

Annotated genes (16):
- ADORA1 (adenosine A1 receptor): PMID 12963795 (intacttissue, patchclamp, antagonist)
- CDK5 (cyclin dependent kinase 5): PMID 23699505 (cultneuron, optical, rnai, antibody)
- CNR1 (cannabinoid receptor 1): PMID 11516401 (intacttissue, patchclamp, knockout)
- ERC1 (ELKS/RAB6-interacting/CAST family member 1): PMID 25209271 (cultneuron, confocal, wffluo, patchclamp, knockout)
- ERC2 (ELKS/RAB6-interacting/CAST family member 2): PMID 25209271 (cultneuron, confocal, wffluo, patchclamp, knockout)
- KCNH1 (potassium voltage-gated channel subfamily H member 1): PMID 25556795 (intacttissue, nonneuron, patchclamp, optical, knockout, overexpression)
- MARCKSL1 (MARCKS like 1): PMID 16987251 (cultneuron, confocal, patchclamp, wb, ip, y2h, overexpression, antibody)
- NCS1 (neuronal calcium sensor 1): PMID 11910115 (intacttissue, patchclamp, overexpression)
- NPY (neuropeptide Y): PMID 16026936 (intacttissue, generic, radioisotope, antagonist)
- NPY1R (neuropeptide Y receptor Y1): PMID 16026936 (intacttissue, generic, radioisotope, antagonist)
- P2RX1 (purinergic receptor P2X 1): PMID 16000618 (intacttissue, wffluo, optical, wb, generic, radioisotope, antagonist, antibody)
- P2RX2 (purinergic receptor P2X 2): PMID 16000618 (intacttissue, wffluo, optical, wb, generic, antagonist, antibody)
- P2RY1 (purinergic receptor P2Y1): PMID 16000618 (intacttissue, wffluo, optical, wb, generic, radioisotope, antagonist, antibody)
- P2RY2 (purinergic receptor P2Y2): PMID 16000618 (intacttissue, wffluo, optical, wb, generic, radioisotope, antagonist, antibody)
- P2RY4 (pyrimidinergic receptor P2Y4): PMID 16000618 (intacttissue, wffluo, optical, wb, generic, radioisotope, antagonist, antibody)
- SV2B (synaptic vesicle glycoprotein 2B): PMID 20620874 (cultneuron, patchclamp, optical, knockout)
